Organism: Homo sapiens
Source: miEAA, miRTarBase mature

microRNAs (7):
hsa-let-7d-5p hsa-miR-100-5p hsa-miR-16-5p hsa-miR-18a-3p hsa-miR-20a-5p hsa-miR-324-3p hsa-miR-615-3p

microRNA set: RPL31
